Organism: Homo sapiens
Source: Harmonizome dataset GO Biological Process Annotations 2023
Set type: biological process
Association: gene-biological process associations from curated gene annotations
Measurement: association by literature curation

Genes (32):
- ADIPOQ (adiponectin, C1Q and collagen domain containing)
- ARPP19 (cAMP regulated phosphoprotein 19)
- C1QTNF12 (C1q and TNF related 12)
- C1QTNF3 (C1q and TNF related 3)
- CLK2 (CDC like kinase 2)
- CRY1 (cryptochrome circadian regulator 1)
- DDB1 (damage specific DNA binding protein 1)
- DGKQ (diacylglycerol kinase theta)
- EP300 (EP300 lysine acetyltransferase)
- ERFE (erythroferrone)
- FBP1 (fructose-bisphosphatase 1)
- FOXO1 (forkhead box O1)
- GCK (glucokinase)
- GNMT (glycine N-methyltransferase)
- INS (insulin)
- KAT2A (lysine acetyltransferase 2A)
- MST1 (macrophage stimulating 1)
- MTCL2 (microtubule crosslinking factor 2)
- NNMT (nicotinamide N-methyltransferase)
- OGT (O-linked N-acetylglucosamine (GlcNAc) transferase)
- PDK2 (pyruvate dehydrogenase kinase 2)
- PGPEP1 (pyroglutamyl-peptidase I)
- PPARGC1A (PPARG coactivator 1 alpha)
- PTPN2 (protein tyrosine phosphatase non-receptor type 2)
- SDHAF3 (succinate dehydrogenase complex assembly factor 3)
- SELENOS (selenoprotein S)
- SIK1 (salt inducible kinase 1)
- SIRT1 (sirtuin 1)
- SIRT6 (sirtuin 6)
- SIRT7 (sirtuin 7)
- USP7 (ubiquitin specific peptidase 7)
- ZNF692 (zinc finger protein 692)

Set: regulation of gluconeogenesis
Any process that modulates the frequency, rate or extent of gluconeogenesis, the formation of glucose from noncarbohydrate precursors, such as pyruvate, amino acids and glycerol. (Gene Ontology, GO_0006111)
Link: http://amigo.geneontology.org/amigo/term/GO_0006111
